# MMP2-IN-2

Organism: Homo sapiens
Source: Probes & Drugs

Targets (14):
- AMPC: biochemical pActivity 4.05
- CASP3 (caspase 3): biochemical pActivity 4.57
- HTT (huntingtin): biochemical pActivity 4.75
- MAPT (microtubule associated protein tau): biochemical pActivity 5.0
- MMP13 (matrix metallopeptidase 13): cellular pActivity 4.92
- MMP2 (matrix metallopeptidase 2): cellular pActivity 5.38
- MMP8 (matrix metallopeptidase 8): cellular pActivity 4.6
- MMP9 (matrix metallopeptidase 9): cellular pActivity 4.63
- NPC1 (NPC intracellular cholesterol transporter 1): biochemical pActivity 5.8
- RAB9A (RAB9A, member RAS oncogene family): biochemical pActivity 5.85
- RORC (RAR related orphan receptor C): biochemical pActivity 6.05
- SENP6 (SUMO specific peptidase 6): biochemical pActivity 4.56
- SENP7 (SUMO specific peptidase 7): biochemical pActivity 4.77
- SENP8 (SUMO peptidase family member, NEDD8 specific): biochemical pActivity 4.61
